GO term: solute:proton symporter activity
Species: Homo sapiens
Database: Gene Ontology annotations
Description: Enables the transfer of a solute or solutes from one side of a membrane to the other according to the reaction: solute(out) + H+(out) = solute(in) + H+(in).
Identifier: GO:0015295
Synonyms: solute:hydrogen symporter activity
Parent terms: is a proton transmembrane transporter activity; is a solute:monoatomic cation symporter activity
Child terms with annotated genes: amino acid:proton symporter activity (6); carbohydrate:proton symporter activity (7); myo-inositol:proton symporter activity (1); sulfate:proton symporter activity (1); phosphate:proton symporter activity (1); peptide:proton symporter activity (4); sialic acid:proton symporter activity (1); lactate:proton symporter activity (2); succinate:proton symporter activity (1); folic acid:proton symporter activity (1)
Aspect: molecular function
Evidence codes: IDA direct assay; IEA electronic annotation

Genes annotated directly (3):
- SLC16A1 (solute carrier family 16 member 1): enables, IEA
- SLC11A2 (solute carrier family 11 member 2): enables, IDA PMID:17109629
- CTNS (cystinosin, lysosomal cystine transporter): enables, IDA PMID:11689434; IDA PMID:22232659; IDA PMID:36113465

Further genes annotated to more specific terms (22):
SLC45A3 SLC45A1 SLC36A2 SLC46A1 SLC15A1 SLC15A4 SLC2A9 SLC25A22 SLC36A1 SLC26A11 SLC25A18 SLC45A2 SLC17A5 SLC15A2 SLC16A3 SLC25A3 SLC2A10 SLC15A3 SLC45A4 SLC2A13 SLC32A1 SLC36A3
